Organism: Homo sapiens
Source: Enrichr library DisGeNET
Set type: genes associated with a disease
Resource: https://www.disgenet.org

Genes (62):
- AGXT (alanine--glyoxylate aminotransferase)
- ALPL (alkaline phosphatase, biomineralization associated)
- AMBP (alpha-1-microglobulin/bikunin precursor)
- APRT (adenine phosphoribosyltransferase)
- AR (androgen receptor)
- BGLAP (bone gamma-carboxyglutamate protein)
- CALCR (calcitonin receptor)
- CARMIL1 (capping protein regulator and myosin 1 linker 1)
- CASR (calcium sensing receptor)
- CAT (catalase)
- CDH1 (cadherin 1)
- CLC (Charcot-Leyden crystal galectin)
- CLCN5 (Cl-/H+ antiporter 5)
- CLDN14 (claudin 14)
- CLDN16 (claudin 16)
- CYP24A1 (cytochrome P450 family 24 subfamily A member 1)
- CYP3A5 (cytochrome P450 family 3 subfamily A member 5)
- DGKH (diacylglycerol kinase eta)
- F2 (coagulation factor II, thrombin)
- FGF23 (fibroblast growth factor 23)
- GRHPR (glyoxylate and hydroxypyruvate reductase)
- GSTP1 (glutathione S-transferase pi 1)
- HIPK2 (homeodomain interacting protein kinase 2)
- HPR (haptoglobin-related protein)
- IL1A (interleukin 1 alpha)
- IL1B (interleukin 1 beta)
- IL1RN (interleukin 1 receptor antagonist)
- IL6 (interleukin 6)
- KL (klotho)
- KLK3 (kallikrein related peptidase 3)
- LRPAP1 (LDL receptor related protein associated protein 1)
- MGP (matrix Gla protein)
- MMP9 (matrix metallopeptidase 9)
- MTNR1A (melatonin receptor 1A)
- ORAI1 (ORAI calcium release-activated calcium modulator 1)
- PDE1A (phosphodiesterase 1A)
- POMC (proopiomelanocortin)
- PTH (parathyroid hormone)
- RGS14 (regulator of G protein signaling 14)
- SLC13A2 (solute carrier family 13 member 2)
- SLC22A12 (solute carrier family 22 member 12)
- SLC26A1 (solute carrier family 26 member 1)
- SLC26A6 (solute carrier family 26 member 6)
- SLC2A6 (solute carrier family 2 member 6)
- SLC2A9 (solute carrier family 2 member 9)
- SLC34A1 (solute carrier family 34 member 1)
- SLC34A3 (solute carrier family 34 member 3)
- SLC3A1 (solute carrier family 3 member 1)
- SLC4A1 (solute carrier family 4 member 1 (Diego blood group))
- SLCO1B1 (solute carrier organic anion transporter family member 1B1)
- SOD1 (superoxide dismutase 1)
- SPP1 (secreted phosphoprotein 1)
- TFF2 (trefoil factor 2)
- TFF3 (trefoil factor 3)
- TRPM7 (transient receptor potential cation channel subfamily M member 7)
- TRPV5 (transient receptor potential cation channel subfamily V member 5)
- UGT1A (UDP glucuronosyltransferase family 1 member A complex locus)
- UGT1A1 (UDP glucuronosyltransferase family 1 member A1)
- UMOD (uromodulin)
- UOX (urate oxidase (pseudogene))
- VDR (vitamin D receptor)
- XDH (xanthine dehydrogenase)

Set: Kidney Calculi
